Structure: V3L.p
Species: Caenorhabditis elegans
Database: WormBase anatomy annotations
Description: post-embryonic cell of pedigree V3L.p
Identifier: WBbt:0007418
Parent terms: is a post-embryonic cell

Genes expressed here (2):
- mcm-4 (DNA replication licensing factor mcm-4): WBPaper00037904
- elt-1 (GATA-type domain-containing protein;Transcription factor elt-1): WBPaper00053295
